# POU3F1 (POU class 3 homeobox 1)

Organism: Homo sapiens
Source: RegNetwork

Targets (748):
PATZ1 MTUS1 MYH1 SMCR8 ULK2 HOXC12 CRBN SNORD98 GPR21 WDFY3 NOMO2 PSMB8 ITPR3 IPO9 HS6ST2 MIR135A2 APPBP2 ARL6IP5 PREPL HMGA1 BHLHE40 LINC01191 AKAP8L CHMP4C ARID1A
VPS4B MAGEE2 MIR1304 CNGB1 VWC2L PIK3CD-AS1 JPT2 TECTB PATL1 KAT6B LOC729970 MIR101-1 SMAD3 HOXD3 SPAAR LINC00892 HOXC5 OMG MRFAP1 NDFIP1 CHN1 HOXA10 POLM LRRTM4 ALB
NRXN3 FGF20 FAABTP FIZ1 FDX2 C5orf22 USP2-AS1 LINC01220 DLL1 DLX3 ASCL3 NHSL1 KIAA0753 FOXP1 ZBTB20 SESN3 DAXX MSS51 SOX10 CALCR CCDC170 ACAP2 MIR4303 SNORA32 PKP3
MRPS9 HACD4 TBCB EEF1G DYRK1A TMCC1 CITED2 CRYZL1 PRMT2IP SETD1B RPS6KA4 NEDD4 SNORD6 ILDR2 SEMA6D GALNT1 TSPAN13 AMOT F2RL1 TFDP2 RSKR CAMKV GPR19 RNF44 OR10A3
TBX22 FEZF2 DLC1 CPNE1 GON7 DBH SORBS1 SNORD97 MIR548G TUBA1A TCF4 LPP ELF1 HSFX2 HECTD2 THUMPD3-AS1 TP63 LZTS3 CDK14 TUBG2 LOC646626 SPANXD H2BC1 RETREG2 BHLHE41
TNFAIP8 CALCA PAK4 ARPP21 HMHB1 FOXO1 RAP2C PDK3 CDK2 NSMCE3 MTBP SAMSN1 A2M TSLIG1 MYNN DLX6-AS1 MAP2K6 DNMT3A EPC2 IRX4 FTMT TDRD7 OR9K2 GAP43 GNGT2
POLR2C ZFHX4 REEP3 HAND1 GADD45G TACR1 WNT2B H2BC5 ZIC1 SLC25A12 ING1 COPA RELT SAMD5 LOC646999 HSF5 NBR2 HABP2 JAK1 PCDH17 REM2 IFT81 MIR1469 SLC39A13 PPOX
ARPC4-TTLL3 TP53INP2 C2CD4C EIF4E3 ADD3 RNASE2 BAG2 STOML2 CSNK1D OR5C1 HOXA10-HOXA9 HSFX1 MIR9-3HG SLC30A1 COL4A6 LYZ MIR1247 GSS FOXA1 MAST4 SH3GL3 YDJC OR1J1 LBX1-AS1 MIR5580
H2BC12 MDM2 RTN2 HTR6 PCDHB4 LTBP1 PPP1R15B IL23A PDSS2 NRL TRPS1 SORBS2 MIR125B1 SFRP2 RRAS CSTF2T MIR4530 GRM5-AS1 KIF2C TSPOAP1-AS1 HRH1 CCZ1 TSC22D3 BANK1 HMGB2
ASB2 ASB16-AS1 ATF3 KCNE3 LEF1 ALDH1A2 AVP FTSJ1 EHF SNX12 RCAN1 H2BC18 MAB21L2 SGCZ OTC MIR1228 FCN3 CHD4 CEBPA-DT ACVR1 MEG8 TRIM66 IFT38 SCARNA5 BMP2
PRDM1 HYLS1 SLC10A5 ICAM1 TPBG FANCL CXCR3 TMEM127 MAPK11 PPIP5K1 MIR9-1HG SHOX2 NBR1 POU2F3 RAPGEF3 CAMKMT CXCL2 C6orf47 FIGN CNTNAP1 RILP GAPDH KLHL14 TARBP2 CHDH
LOC100130744 CREBBP PDE4D KANSL1L PKIA CADM1 EPHA7 SYNE2 PRDM10 MIR1284 LRRTM3 LINC02875 DOK3 BHLHA15 TLE1 KDM3A TTC3P1 ELF3 IMPDH1 EPHA6 TUG1 ANO7 FRMD5 CALB2 STAT5B
MGAM FICD C12orf57 LINC00607 MZT1 ZNF70 CLP1 MIR4258 PURPL ZMIZ2 MB21D2 EMBP1 MYCBP2 DMD ADGRB2 TNNI3 NAV1 KRT8P41 MEF2C CCZ1B ST3GAL2 CD84 OXT MID1IP1 ANP32AP1
P2RY4 TCF7 TIMM8A MAML2 TOP1 SNORA38 HOXC8 ARHGAP21 GDI2 RNF128 PACS1 DYRK2 IL1RAPL1 HELZ2 SMAD5 DPYSL3 TRIM3 NFIA BCORP1 KCTD15 HOXA5 SPMIP9 MIR3926-2 SLC22A2 POFUT1
LINC00977 TMEM100 ANXA1 ZIC3 CTNNBL1 IRX3 GNRHR2 MDGA2 PNPLA3 GPM6A REL-DT TLCD5 H2BC26 FGFR2 MIR124-3 BATF2 FAF1 SNORA53 G2E3 HS3ST3B1 ITPRIP GSE1 KCNQ1DN MANF NKX6-1
LIMS1 HOXC4 STK33 C17orf58 CSMD3 SHB PCDH7 H2BC3 SCN3A LPL H1-1 RICTOR UBE2B PHOSPHO1 IRF5 SLC24A2 COXFA4L2 TRMT112 PCDHGB2 RPLP0P2 FZD10-AS1 JARID2 STAG1 MIR210 PCDHGA4
UPF3B BSX ADAT1 SLC43A2 MRFAP1L1 LRCH4 TMEM198B TIMP2 WRN EIF2B2 PRRT4 MIR874 TMCC2 EYA1 EDA2R GATAD2A TLE2 PDE7A PDE1A SAMD10 PAX6 DAD1 ATP2A2 BEX3 RIOK1
ARHGEF39 UBQLN4 CIAO1 PRKG1 PSMC3IP SNORA8 AARS2 SNORD5 MIR210HG ESRRA TOR4A ZC3H15 DLX6 HOXA13 LRP4 MYT1L GARIN3 BSPRY ATE1 UBE4B BCL9L PCLO PRRC2A POU3F4 PCDHGA3
MIR3612 MIR3591 FABP4 NTNG2 RALGPS1 BUB1 QRSL1 KCNJ11 FLRT2 ATF7 CA10 HSPE1-MOB4 RAD17 SRM KMT2E-AS1 MIR9-2HG DACT3-AS1 ATRX PDE4B YWHAB MIR346 RARG VSNL1 LEMD3 LINC00523
MREG WWC2-AS2 GSC MGC12916 DRC2 IFNAR1 ZSWIM6 PCDH8 LINC00222 TAFA1 DMAC2 RPL28 HOXA11-AS TRAF3IP2 ALK GRAMD4 ZNF280D LINC01102 GRK5 ADAMTS6 LOC100130331 DENND11 MID1 RAD18 CTBP2
BCL6 SSH2 RNU12 MIR548F2 FLJ12825 KDM2B HMGB1 CATSPERQ SLC10A2 EBF2 CNTROB MIR1275 HAMP SUGP2 LGR4 EXTL2 MIR3671 NR2F2 SKIL ASB18 SASH1 IQGAP2 RIMS2 CBFA2T2 BCOR
CCDC159 MYO6 TESK1 ELFN1 GADD45A FLJ46284 CCZ1P-OR7E38P SEMA3E LSM3 H2BC14 NTM GPR39 EPC1 SALL3 TLX1NB GFRA3 TIAM1 CHL1 NOMO1 FZD5 KCNAB2 TNIK MIR3188 CXCL3 H2BC21
SNORA69 DLGAP3 KCNB2 ZFPM2 PTPN6 MIR4666A LUM NAA15 MARS2 IGDCC3 HPCAL4 NRXN1 GPR83 UBE2H DTD1 HIVEP3 TAB2 CPO KLHL1 CREB3 CCDC89 NEUROD1 CAHM ARHGEF2 UBE2L3
POU3F1 CASKIN2 DRC5 SLC27A3 UNCX BAIAP2-DT GAB2 PTGER2 FKBP10 HSPE1 RD3L SLC15A2 WBP11P1 EFNB3 LINC03147 LNX1 MAP2K4P1 NEUROD6 COQ3 PRICKLE2 FXYD2 NOS1AP SNORA36C H2BP1 STAT3
TNFRSF8 CABLES2 TIMELESS MIR195 FSHB CLDN1 MIR497 ABTB3 EBF3 MIR3117 PIK3R1 MIR4667 PYROXD2 TNPO2 MIR4251 SNORA18 CCDC184 NECAB1 CACNA1G NR6A1 HRCT1 LIPK PRKG1-AS1 LINC01305 H2BC4
UNC5C MYORG FAM20A ATXN7L3B YPEL3 ASIC2 GSEC PCDHB15 SATB1 KIF1A LINC02092 SMIM45 HORMAD2 CCN1 SNORA1 IFNG FGF1 SERPINA9 DLL4 LINC00692 ACP3 MIR497HG SPATA32 MARF1 NAV2-AS5
MIR4307 ZBTB9 ZDHHC12 AKIRIN2 GSX1 LINC01019 SF3B4 JCHAIN LINC01625 MPZL3 RPS16P5 ZFHX3 MSH5 NREP MIR9-2 MSH5-SAPCD1 SMAD6 LINC00331 TNR DENND4A KRTAP3-1 ATXN7L1 DPYSL2 CCSER1 LDB2
PGLYRP2 AKAP1 TMEM255A BCL9 NKX1-2 KANSL1-AS1 KBTBD6 SMAD2 KBTBD11 BEND3 PVT1 MIR3976 GLRB MINPP1 VPREB3 AMER1 ANGPTL8 SNORA25 E2F3 MEF2D PORCN KCNE1 PLEKHA5 CPA4 LTAP1
RFX8 HNF1B ZFHX4-AS1 H3-3B TSSK2 ATP2B1 CDCA2 AIFM1 DMRT3 MIR32 PLA2G4D LRTM1 MAPK8IP3 RIMS1 SLITRK5 FGF4 PIP4K2B TENM1 MTERF1 PANTR1 HMX3 DNASE2B HOXC6 AMDHD2 FAM13A-AS1
USP43 GNRH1 KCNMB2 ESRRG HPN HOXC9 PRDM10-DT TBX6 CKS1B SCD SLMAP SRCIN1 ZNF536 RAB30-DT CSF3 ARPC4 KCNJ5 NIT1 OR2B2 BLTP2 ABHD15 IMMP2L EGOT
